Organism: Rattus norvegicus
Source: Rat Genome Database disease ontology annotations
Evidence codes: ISO sequence orthology

Genes annotated directly (5):
- Cd274 (CD274 molecule): ISO PMID:18268348
- Pdcd1lg2 (programmed cell death 1 ligand 2): ISO PMID:18268348
- Il17a (interleukin 17A): ISO PMID:19469707
- RT1-CE13 (RT1 class I, locus CE13): ISO PMID:14522093
- Pdcd1 (programmed cell death 1): treatment, ISO PMID:18268348

Disease: histoplasmosis
A primary systemic mycosis that results in systemic fungal infection, has material basis in Histoplasma capsulatum var capsulatum or has material basis in Histoplasma capsulatum var duboisii, transmitted by airborne spores and has symptom nonproductive cough, has symptom headache, has symptom loss of appetite and has symptom muscle pains.
Identifier: DOID:1731
Synonyms: histoplasmoses
Parent terms: is a primary systemic mycosis
